# retinitis pigmentosa 42

Organism: Xenopus laevis
Source: Alliance of Genome Resources disease annotations
Evidence codes: IEA electronic annotation

A retinitis pigmentosa that has material basis in mutation in the KLHL7 gene on chromosome 7p15.3.

Associated genes (1):
- klhl7.S (kelch like family member 7 S homeolog): implicated via orthology, IEA based on KLHL7 (Hsa)

Identifier: DOID:0110386
Synonyms: RP42
Parent terms: is a autosomal dominant disease; is a retinitis pigmentosa
